GO term: UDP-D-xylose biosynthetic process
Species: Sus scrofa
Database: Gene Ontology annotations
Description: The chemical reactions and pathways resulting in the formation of UDP-D-xylose, uridinediphosphoxylose, a substance composed of xylose in glycosidic linkage with uridine diphosphate.
Identifier: GO:0033320
Synonyms: UDP-D-xylose anabolism; UDP-D-xylose biosynthesis; UDP-D-xylose formation; UDP-D-xylose synthesis
Parent terms: is a nucleotide-sugar biosynthetic process; is a UDP-D-xylose metabolic process
Aspect: biological process
Evidence codes: IEA electronic annotation

Genes annotated directly (1):
- UXS1 (UDP-glucuronate decarboxylase 1): involved in, IEA
